Organism: Macaca mulatta
Source: Gene Ontology annotations
Aspect: molecular function
Evidence codes: IEA electronic annotation

Genes annotated directly (2):
- AMACR: enables, IEA
- C1QTNF3 (C1q and TNF related 3): enables, IEA

GO term: alpha-methylacyl-CoA racemase activity
Catalysis of the reaction: (2S)-2-methylacyl-CoA = (2R)-2-methylacyl-CoA.
Identifier: GO:0008111
Parent terms: is a racemase and epimerase activity
